# gga-miR-6627-3p

Organism: Gallus gallus
Source: miRDB v6.0
Method: targets predicted by MirTarget, scored from 50 to 100; a score above 80 is most likely real

Predicted targets, score 80 to 90 (91):
- ABCB7 (ATP binding cassette subfamily B member 7)
- ACER3 (alkaline ceramidase 3)
- ACTA2 (actin, alpha 2, smooth muscle, aorta)
- ANGEL1 (angel homolog 1)
- ASAP1 (ArfGAP with SH3 domain, ankyrin repeat and PH domain 1)
- ATP9B (ATPase phospholipid transporting 9B (putative))
- C6orf132 (chromosome 6 open reading frame 132)
- CDH10 (cadherin 10)
- CENPQ (centromere protein Q)
- CHIC1 (cysteine rich hydrophobic domain 1)
- CIP2A (cellular inhibitor of PP2A)
- CLCN1 (chloride voltage-gated channel 1)
- CNTNAP4 (contactin associated protein 4)
- CYBRD1 (cytochrome b reductase 1)
- DNAJC13 (DnaJ heat shock protein family (Hsp40) member C13)
- DPF2 (double PHD fingers 2)
- DPYD (dihydropyrimidine dehydrogenase)
- EFHD1 (EF-hand domain family member D1)
- EGLN3 (egl-9 family hypoxia inducible factor 3)
- ERC1 (ELKS/RAB6-interacting/CAST family member 1)
- FAM174B (family with sequence similarity 174 member B)
- FAM184A (family with sequence similarity 184 member A)
- FBXO47 (F-box protein 47)
- FGD5 (FYVE, RhoGEF and PH domain containing 5)
- FOXN2 (forkhead box N2)
- FYCO1 (FYVE and coiled-coil domain autophagy adaptor 1)
- GK2 (glycerol kinase 2)
- GLIS3 (GLIS family zinc finger 3)
- GLRX (glutaredoxin)
- GOSR2 (golgi SNAP receptor complex member 2)
- GSG1L (GSG1 like)
- GTF2A1 (general transcription factor IIA subunit 1)
- HAPLN1 (hyaluronan and proteoglycan link protein 1)
- HHIP (hedgehog interacting protein)
- IL18 (interleukin 18)
- INCENP (inner centromere protein)
- ING4 (inhibitor of growth family member 4)
- IPCEF1 (interaction protein for cytohesin exchange factors 1)
- KANK1 (KN motif and ankyrin repeat domains 1)
- KAT6A (lysine acetyltransferase 6A)
- KCNB2 (potassium voltage-gated channel subfamily B member 2)
- KCNQ5 (potassium voltage-gated channel subfamily Q member 5)
- KCTD9 (potassium channel tetramerization domain containing 9)
- KIDINS220 (kinase D-interacting substrate 220kDa)
- KLF13 (Kruppel like factor 13)
- KNG1 (kininogen 1)
- KRT222 (keratin 222)
- LOC770271 (uncharacterized LOC770271)
- MED13L (mediator complex subunit 13L)
- METTL11B (methyltransferase like 11B)
- MMP16 (matrix metallopeptidase 16)
- MSANTD4 (Myb/SANT DNA binding domain containing 4 with coiled-coils)
- MYPN (myopalladin)
- NAA25 (N(alpha)-acetyltransferase 25, NatB auxiliary subunit)
- NFXL1 (nuclear transcription factor, X-box binding like 1)
- NME7 (NME/NM23 family member 7)
- NUP153 (nucleoporin 153)
- PCMTD1 (protein-L-isoaspartate (D-aspartate) O-methyltransferase domain containing 1)
- PIGW (phosphatidylinositol glycan anchor biosynthesis class W)
- PIN1 (peptidylprolyl cis/trans isomerase, NIMA-interacting 1)
- PLCL1 (phospholipase C like 1)
- PLD4 (phospholipase D family member 4)
- PMS2 (PMS1 homolog 2, mismatch repair system component)
- PPP1R14C (protein phosphatase 1 regulatory inhibitor subunit 14C)
- PPP4R4 (protein phosphatase 4 regulatory subunit 4)
- PRDM4 (PR/SET domain 4)
- PXYLP1 (2-phosphoxylose phosphatase 1)
- PYGO1 (pygopus family PHD finger 1)
- RAB36 (RAB36, member RAS oncogene family)
- RABGAP1L (RAB GTPase activating protein 1 like)
- RAD51B (RAD51 paralog B)
- RAP1A (RAP1A, member of RAS oncogene family)
- RBPJ (recombination signal binding protein for immunoglobulin kappa J region)
- RTN4RL1 (reticulon 4 receptor like 1)
- SAT1 (spermidine/spermine N1-acetyltransferase 1)
- SERPINB2 (serpin family B member 2)
- SHPRH (SNF2 histone linker PHD RING helicase)
- SOCS6 (suppressor of cytokine signaling 6)
- SPAG6 (sperm associated antigen 6)
- SPATA4 (spermatogenesis associated 4)
- SRFBP1 (serum response factor binding protein 1)
- SSBP2 (single stranded DNA binding protein 2)
- STK3 (serine/threonine kinase 3)
- SUGP1 (SURP and G-patch domain containing 1)
- TMEM255A (transmembrane protein 255A)
- TMEM273 (transmembrane protein 273)
- TTBK2 (tau tubulin kinase 2)
- TXNRD2 (thioredoxin reductase 2)
- WDR12 (WD repeat domain 12)
- XKR4 (XK related 4)
- ZBTB44 (zinc finger and BTB domain containing 44)

Predicted targets, score 90 to 100 (33):
- ERI1 (exoribonuclease 1)
- EOGT (EGF domain specific O-linked N-acetylglucosamine transferase)
- NCOR2 (nuclear receptor corepressor 2)
- MIPOL1 (mirror-image polydactyly 1)
- MED24 (mediator complex subunit 24)
- DDX43 (DEAD-box helicase 43)
- MTMR12 (myotubularin related protein 12)
- LOC770450 (serine protease inhibitor Kazal-type 6-like)
- ZNF384 (zinc finger protein 384)
- CSMD3 (CUB and Sushi multiple domains 3)
- CXXC5 (CXXC finger protein 5)
- ABCA4 (ATP binding cassette subfamily A member 4)
- TUBB4B (tubulin beta 4B class IVb)
- ZNF488 (zinc finger protein 488)
- RPA2 (replication protein A2)
- PDSS1 (prenyl (decaprenyl) diphosphate synthase, subunit 1)
- DDTL (D-dopachrome tautomerase-like)
- HGF (hepatocyte growth factor)
- AJAP1 (adherens junctions associated protein 1)
- MED9 (mediator complex subunit 9)
- COL4A4 (collagen type IV alpha 4 chain)
- NLGN1 (neuroligin 1)
- ARHGAP19 (Rho GTPase activating protein 19)
- NOL4 (nucleolar protein 4)
- VASH2 (vasohibin 2)
- TET2 (tet methylcytosine dioxygenase 2)
- ARNT2 (aryl hydrocarbon receptor nuclear translocator 2)
- CA10 (carbonic anhydrase 10)
- LEMD3 (LEM domain containing 3)
- FSHR (follicle stimulating hormone receptor)
- NOX3 (NADPH oxidase 3)
- MDM4 (MDM4, p53 regulator)
- CBLB (Cbl proto-oncogene B)

Transcript models since retired from RefSeq, score 80 or more (72):
XM_015281502 XM_015297072 XM_004938836 XM_015281443 XM_015279651 XM_015286513 XM_003641125 XM_015293359 XM_004942018 XM_015287395 XM_015284478 XM_015276064 XM_015299096 XM_004937931 XM_015291656 XM_015290705 XM_015290704 XM_015284689 XM_015284690 XM_015293116 XM_015284475 XM_015283076 XM_015278704 XM_015276063 XM_015295253
XM_015276224 XM_015294281 XM_015290302 XM_015296719 XM_015291659 XM_015297071 XM_015288442 XM_015284481 XM_015290301 XM_015284479 XM_015284477 XM_015290702 XM_015283135 XM_015280597 XM_015292041 XM_015294037 XM_015275621 XM_015286800 XM_015279986 XM_015284688 XM_015282080 XM_015293130 XM_015292118 XM_015296151 XM_015291658
XM_015278073 XM_015291653 XM_015291654 XM_015290706 XM_015284687 XM_004939428 XM_015284480 XM_015293509 XM_015285134 XM_015290300 XM_015279670 XM_015286793 XM_004941621 XM_015290707 XM_015286786 XM_015286758 XM_015284482 XM_015282619 XM_015277237 XM_004941619 XM_015291652 XM_015283134
